extracellular matrix constituent conferring elasticity
Macaca mulatta, Gene Ontology annotations

A component of the extracellular matrix that enables the matrix to recoil after transient stretching.

Identifier: GO:0030023
Parent terms: is a extracellular matrix structural constituent; is a structural molecule activity conferring elasticity
Aspect: molecular function
Evidence codes: IBA biological aspect of ancestor; IEA electronic annotation

Genes annotated directly (4):
- FBN2 (fibrillin 2): enables, IEA
- ELN (elastin): enables, IBA; IEA
- FBN1 (fibrillin 1): enables, IEA
- EMILIN1 (elastin microfibril interfacer 1): enables, IEA
